PMC10380015__F3
Homo sapiens, Harmonizome dataset PFOCR Pathway Figure Associations 2024

Activation of the adaptive immune system via various receptors, different interleukins and its receptors, and the Janus kinases (JAK) STAT pathway (Pathway Figure Optical Character Recognition, )

Study: PMC10380015
Link: https://pfocr.wikipathways.org/figures/PMC10380015__F3.html
Set type: pathway
Association: protein-pathway associations extracted from figures in published literature
Measurement: association by literature curation

Genes (16):
- AHR (aryl hydrocarbon receptor)
- BTK (Bruton tyrosine kinase)
- IL13RA1 (interleukin 13 receptor subunit alpha 1)
- IL13RA2 (interleukin 13 receptor subunit alpha 2)
- IL31RA (interleukin 31 receptor A)
- JAK1 (Janus kinase 1)
- JAK2 (Janus kinase 2)
- JAK3 (Janus kinase 3)
- STAT1 (signal transducer and activator of transcription 1)
- STAT3 (signal transducer and activator of transcription 3)
- STAT4 (signal transducer and activator of transcription 4)
- STAT6 (signal transducer and activator of transcription 6)
- SYK (spleen associated tyrosine kinase)
- TRPA1 (transient receptor potential cation channel subfamily A member 1)
- TSLP (thymic stromal lymphopoietin)
- TYK2 (tyrosine kinase 2)
